# bronchiolitis obliterans

Organism: Homo sapiens
Source: Rat Genome Database disease ontology annotations
Evidence codes: EXP inferred from experiment; IAGP association of genotype and phenotype; IEP expression pattern; IMP mutant phenotype; ISO sequence orthology

A obstructive lung disease involving obstruction of the bronchioles due to inflammation and fibrosis which occurs as a complication of various lung conditions or physiological insults.

Genes annotated directly (35):
- ACE (angiotensin I converting enzyme): ISO PMID:17097496
- ADORA2A (adenosine A2a receptor): ISO PMID:19766783
- CCL17 (C-C motif chemokine ligand 17): IEP PMID:18785972
- CCL2 (C-C motif chemokine ligand 2): ISO PMID:14611812
- CCL22 (C-C motif chemokine ligand 22): IEP PMID:20628341
- CCL5 (C-C motif chemokine ligand 5): ISO PMID:14611812; ISO PMID:19840961
- CCL7 (C-C motif chemokine ligand 7): ISO PMID:22215510
- CCR2 (C-C motif chemokine receptor 2): ISO PMID:11518728
- CD86 (CD86 molecule): ISO PMID:11266944
- CSF2 (colony stimulating factor 2): ISO PMID:18557728
- CXCL10 (C-X-C motif chemokine ligand 10): IEP PMID:12097412; ISO PMID:12097412; ISO PMID:16709871
- CXCL11 (C-X-C motif chemokine ligand 11): IEP PMID:12097412; ISO PMID:12097412
- CXCL9 (C-X-C motif chemokine ligand 9): IEP PMID:12097412; ISO PMID:12097412; ISO PMID:16709871
- CXCR3 (C-X-C motif chemokine receptor 3): ISO PMID:12097412; ISO PMID:16709871
- EDN1 (endothelin 1): IMP PMID:9595474
- FOXP3 (forkhead box P3): ISO PMID:19840961
- GZMB (granzyme B): IEP PMID:19737140
- HMOX1 (heme oxygenase 1): ISO PMID:12973103
- IFNG (interferon gamma): EXP from CTD PMID:16137903
- IL13 (interleukin 13): IEP PMID:17182591; ISO PMID:17182591
- IL13RA1 (interleukin 13 receptor subunit alpha 1): ISO PMID:17182591
- IL13RA2 (interleukin 13 receptor subunit alpha 2): ISO PMID:17182591
- IL17A (interleukin 17A): ISO PMID:20393404
- IL1RN (interleukin 1 receptor antagonist): IEP PMID:11889437
- IL4 (interleukin 4): ISO PMID:18557728
- IL6 (interleukin 6): ISO PMID:20393404
- MBL2 (mannose binding lectin 2): resistance, IAGP PMID:19104434
- MMP9 (matrix metallopeptidase 9): IEP PMID:20417130
- MUC1 (mucin 1, cell surface associated): IEP PMID:16969297
- NOD2 (nucleotide binding oligomerization domain containing 2): IAGP PMID:18158963
- NOS2 (nitric oxide synthase 2): IEP PMID:11112135
- NOS3 (nitric oxide synthase 3): ISO PMID:15136885
- SCGB1A1 (secretoglobin family 1A member 1): IEP PMID:11981419
- SFTPD (surfactant protein D): IEP PMID:18347569
- TLR9 (toll like receptor 9): IAGP PMID:20227302

Further genes annotated to more specific terms (2):
TNFRSF1A TNFRSF1B

Identifier: DOID:2799
Synonyms: bronchiolitis exudativa; bronchiolitis fibrosa obliterans; Constrictive Bronchiolitides; Constrictive Bronchiolitis; Exudative Bronchiolitides; Exudative Bronchiolitis
Parent terms: is a bronchiolitis; is a interstitial lung disease
Child terms with annotated genes: Organizing Pneumonia (2)
